# abnormal artery development

Organism: Mus musculus (genes given as human orthologs)
Source: Harmonizome dataset MPO Gene-Phenotype Associations
Set type: phenotype
Association: gene-phenotype associations from phenotyping studies of knockout mice
Measurement: association by various assays depending on phenotype

anomaly in the process of forming the blood vessels that carry blood away from the heart (Mammalian Phenotype Ontology, MP_0003410)

Genes (102):
ABRA, ACVRL1, ADM, ALDH1A2, ATF2, BMP5, CCM2, CCN1, CDH5, CHD7, CHRD, CXADR, CXCL12, CXCR4, DLL4, ECE1, EDN1, EDNRA, EFNB2, ELN, ELP1, ENG, ETV2, FGF8, FLNB,
FLT1, FLT4, FN1, FOXC1, FOXC2, FOXH1, FOXO1, GBX2, HAND2, HDAC7, HIF1A, HLA-DQB1, HOXA13, ISL1, ITGA5, KAT6A, KAT7, KDR, KRIT1, LEMD3, LMO2, LTBP1, MAP3K7, MAPK7, MED24,
MEF2C, MIB1, MRTFB, MYC, MYCN, MYOCD, NGFR, NKX2-5, NOTCH1, NOTCH3, NRP1, PAX3, PIK3CA, PITX2, PLEKHG5, PLXND1, PNPLA6, POGLUT1, PRDM1, PTK2, PTPRJ, PXN, RAMP2, RASIP1, RBPJ,
RDH10, RIPPLY3, RXRA, SCX, SMAD2, SMAD5, SMAD7, SOX4, STK11, TAL1, TBX1, TBX2, TBX4, TBX6, TBXT, TDG, TFAP2A, TGFB2, TLL1, TMEM100, TTN, VEGFA, VEZF1, WASF2, WNK1,
ZFP36L1, ZMIZ1

Link: http://www.informatics.jax.org/searches/Phat.cgi?id=MP:0003410
